GO term: histone H2A acetyltransferase activity
Species: Sus scrofa
Database: Gene Ontology annotations
Description: Catalysis of the reaction: acetyl-CoA + histone H2A L-lysine = CoA + histone H2A N6-acetyl-L-lysine.
Identifier: GO:0043998
Synonyms: H2A histone acetylase activity; H2A histone acetyltransferase activity; H2A histone lysine N-acetyltransferase activity
Parent terms: is a histone acetyltransferase activity
Child terms with annotated genes: histone H2AK5 acetyltransferase activity (1)
Aspect: molecular function
Evidence codes: IBA biological aspect of ancestor; IEA electronic annotation

Genes annotated directly (3):
- NAA40 (N-alpha-acetyltransferase 40, NatD catalytic subunit): enables, IEA; IBA
- ING3 (inhibitor of growth family member 3): contributes to, IEA
- KAT5 (lysine acetyltransferase 5): enables, IEA
